TBP (Homo sapiens): relations recorded in MSigDB transcription factor motif sets

TBP controls expression of ABCC6; ABLIM1; ABR; ACTA1; ACYP2; ADAM11; ADGRD1; AGT; AMDHD2; AMPD1; ANGPT4; ANKRD23; ANKS1B; AOC2; AQP1; ART3; ART5; ASB16; ASB18; ASB4; ASB5; ATXN1; ATXN7L1; B3GALT6; BEX2.
TBP controls expression of BICD1; BNC2; BRAF; C10orf71; C12orf57; CBLN4; CCDC140; CCL15; CCL23; CDC42EP3; CDH20; CELF3; CELF4; CFL2; CHMP1B; CHRDL1; CKB; CLCN1; CLDN23; CLRN1; COL10A1; COL13A1; COL1A2; CPA4; CPEB4.
TBP controls expression of CPNE1; CRISP1; CSDE1; CSNK1E; CTCF; CTNNAL1; CUL3; CYP26B1; DES; DIRAS1; DKK4; DMD; DMPK; DNAJA4; DNM2; DYRK2; EGR2; EHD1; ELMO1; EMC6; EN1; EPHA7; ESRRG; FAM78A; FBXW11.
TBP controls expression of FGF21; FGF5; FHL2; FLI1; FOS; FOXN3; FXYD1; FZD8; GALNT1; GCG; GDPD3; GIT1; GPBP1L1; GPR153; GRIK4; GRIN2B; GSC; H1-1; H2AC1; H2AC20; H2AC21; H2BC1; H2BC21; HAND2; HAPLN1.
TBP controls expression of HBEGF; HDAC7; HDAC9; HNF1A; HOXA10; HOXB4; HOXB5; HOXC4; HOXC5; HOXC6; HRC; HSPB3; IFNB1; IGF1; IGSF21; IGSF9B; ITGA7; ITGB3BP; KAT7; KBTBD12; KCTD15; KLHDC8B; KPNA3; KRT222; KRT26.
TBP controls expression of KTN1; LBX1; LGALSL; LGI1; LHX5; LINC00670; LPAR4; LRRTM3; LUC7L; LYPD1; MACO1; MAP2K5; MAT2A; MEIS1; MEOX2; MGAT3; MIR503HG; MSC; MYH8; MYOCD; NANOS1; NAT8L; NCOR1; NDRG2; NDST4.
TBP controls expression of NME5; NNT; NOG; NOS1AP; NOS2; NR0B1; NR0B2; NR4A1; NRN1L; NTF3; OGFOD1; P2RX5; PACSIN3; PAK6; PANK1; PATE1; PATZ1; PAX3; PLA2G4B; PLAGL2; PLEC; PMEPA1; PNMA1; POFUT1; POU4F1.
TBP controls expression of PPARGC1A; PPP1R3A; PPP2R2A; PRKAA2; PRKAG1; PTF1A; RAB5B; RARA; RASGRP3; RCOR1; RHOBTB1; RILP; RIT1; RPS19; RTL3; RTL9; RXFP2; S100A4; SCHIP1; SECISBP2L; SEMA4B; SERPINB13; SH3BGRL3; SH3GLB2; SKIDA1.
TBP controls expression of SLC25A4; SLC26A9; SLC2A4; SLC30A1; SLC35C2; SLC35F5; SLC3A1; SOX5; SOX9; SPTB; SRSF3; SSH3; STAC; SULT2A1; SUPT4H1; SYTL2; TAX1BP3; TECR; TEF; THBS2; TLK1; TMEM117; TMEM178A; TMEM86B; TNFRSF17.
TBP controls expression of TPM2; TRDN; TRIM63; TRPM4; TSC22D1; TSPAN13; TSPEAR; TTC17; TUBA4A; TUBA4B; USP47; WIPI1; WWC2-AS2; XK; ZC3H10; ZFP36L1; ZKSCAN5; ZNF436.
TBP has its expression controlled by ELK1; GABPA; GABPB2; MAFG; NFE2L1; SMAD1.